microRNA set: muscle organ morphogenesis
Species: Homo sapiens
Database: miEAA, miRPathDB GO Biological process mature

microRNAs (11):
- hsa-miR-29b-1-5p
- hsa-miR-199a-5p
- hsa-miR-6761-3p
- hsa-miR-26a-5p
- hsa-miR-204-5p
- hsa-miR-146a-5p
- hsa-miR-200c-3p
- hsa-miR-144-3p
- hsa-miR-422a
- hsa-miR-181a-5p
- hsa-miR-574-3p
